Drugs and their targets in the Therapeutic Target Database (DSigDB)
Organism: Homo sapiens

CHEMBL242756: inhibitor of OPRM1, OPRK1, OPRD1
RTI-5989-31: inhibitor of OPRM1, OPRK1, OPRD1
CHEMBL428038: inhibitor of OPRM1, OPRK1, OPRD1
CHEMBL559518: inhibitor of OPRM1, OPRK1, OPRD1
CHEMBL241823: inhibitor of OPRM1, OPRK1, OPRD1
CHEMBL49143: inhibitor of OPRM1, OPRK1, OPRD1
CHEMBL263096: inhibitor of OPRM1, OPRK1, OPRD1
CHEMBL394624: inhibitor of OPRM1, OPRK1, OPRD1
CHEMBL241824: inhibitor of OPRM1, OPRK1, OPRD1
Diprenorphine: antagonist of OPRM1, OPRK1, OPRD1
CHEMBL243195: inhibitor of OPRM1, OPRK1, OPRD1
CHEMBL394573: inhibitor of OPRM1, OPRK1, OPRD1
CHEMBL245049: inhibitor of OPRM1, OPRK1, OPRD1
CHEMBL390912: inhibitor of OPRM1, OPRK1, OPRD1
CHEMBL397035: inhibitor of OPRM1, OPRK1, OPRD1
CHEMBL1790045: inhibitor of OPRM1, OPRK1, OPRD1
CHEMBL552308: inhibitor of OPRM1, OPRK1, OPRD1
CHEMBL299220: inhibitor of OPRM1, OPRK1, OPRD1
CHEMBL242048: inhibitor of OPRM1, OPRK1, OPRD1
CHEMBL203251: inhibitor of OPRM1, OPRK1, OPRD1
CHEMBL390866: inhibitor of OPRM1, OPRK1, OPRD1
MCL-145: inhibitor of OPRM1, OPRK1, OPRD1
CHEMBL427862: inhibitor of OPRM1, OPRK1, OPRD1
CHEMBL242047: inhibitor of OPRM1, OPRK1, OPRD1
CHEMBL384915: inhibitor of OPRM1, OPRK1, OPRD1
CARFENTANIL: agonist of OPRM1, OPRK1, OPRD1
CHEMBL242968: inhibitor of OPRM1, OPRK1, OPRD1
CHEMBL393021: inhibitor of OXTR
CHEMBL233328: inhibitor of OXTR
CHEMBL441128: inhibitor of OXTR
Carbetocinum [INN-Latin]: agonist of OXTR; drug s of OXTR
CHEMBL234377: inhibitor of OXTR
CHEMBL415418: inhibitor of OXTR
DCL000373: antagonist of OXTR; drug s of OXTR
CHEMBL234363: inhibitor of OXTR
CHEMBL232501: inhibitor of OXTR
CHEMBL397407: inhibitor of OXTR
CHEMBL435159: inhibitor of OXTR
CHEMBL395290: inhibitor of OXTR
OXYTOCIN: agonist of OXTR; drug s of OXTR
